Organism: Caenorhabditis elegans
Source: Gene Ontology annotations
Aspect: molecular function
Evidence codes: IEA electronic annotation

Genes annotated directly (1):
- ggtb-1 (putative geranylgeranyl transferase type-2 subunit beta): enables, IEA

Further genes annotated to more specific terms (2):
fnta-1, M57.2

GO term: protein geranylgeranyltransferase activity
Catalysis of the covalent addition of a geranylgeranyl (20-carbon isoprenoid) group via thioether linkages to a cysteine residue at or near the C terminus of a protein.
Identifier: GO:0004661
Synonyms: protein-cysteine geranylgeranyltransferase activity
Parent terms: is a protein prenyltransferase activity
Child terms with annotated genes: CAAX-protein geranylgeranyltransferase activity (1); Rab geranylgeranyltransferase activity (2)
